Gene list: Gray platelet syndrome
Species: Homo sapiens
Database: Enrichr library Rare Diseases GeneRIF ARCHS4 Predictions
Set type: genes associated with a disease
Resource: https://www.ncbi.nlm.nih.gov/gene/about-generif

Genes (200):
ABLIM3, ACRBP, ACTN1, ADIPOR1, AGBL5, AKAP19, ALOX12, ANKRD55, ANO6, AQP10, ARHGAP18, ARHGAP6, ARPC1B, BEND2, BMP6, C11orf21, CABP5, CARD19, CAVIN2, CCND3, CD226, CETP, CFAP161, CLEC1B, CMTM5,
CNST, CPNE5, CTD-3214H19.16, CTDSPL, CTSA, CXCR2P1, DAMA-236L13.19, DAPP1, DDX11L1, DDX11L10, DDX11L16, DDX11L2, DDX11L9, DOK2, DYTN, E2F6P4, EFHC2, EHD3, ELOVL7, ENKUR, ESAM, F13A1, FAXDC2, FERMT3, FO538757.2,
FRMD3, GAS2L1, GFI1B, GGTA1P, GLYATL1P1, GMPR, GNG11, GP1BA, GP6, GP9, GPR55, GPX1, GRAP2, GSTA6P, H2AC6, H3C10, HACD4, HBQ1, HSD17B3, IKBKG, ILK, ITGA2B, ITGB3, KCTD20, KIF28P,
KIF2A, LAMTOR1, LDLRAP1, LEPROT, LGALS12, LIMS1, LIMS3, LPAR5, LRRC32, LSMEM1, LY6G6D, LY6G6E, LY6G6F, MAP3K7CL, MARCHF2, MAX, MBNL1, MEPCE, MFAP3L, MFSD1, MINDY1, MIR1199, MLH3, MMD, MPIG6B,
MPP1, MTPN, NAT8B, NCBP2L, NCOA4, NFE2, NT5C3A, NT5M, OAZ1, OST4, P2RX1, P2RY12, PADI4, PCGF5, PDE6H, PDLIM1, PDZK1IP1, PEAR1, PF4, PF4V1, PGRMC1, PIP4P2, PKHD1L1, PPBP, PPBPP2,
PRKAR2B, PSTPIP2, PTCRA, PTGS1, PTP4A2P2, PTPN18, R3HDM4, RAB27B, RAB31, RAB32, RAB37, RASA3, RGS10, RGS18, RP11-1180F24.1, RP11-142C4.4, RP11-142C4.5, RP11-578F21.9, RP11-632K20.7, RP3-370M22.8, RPL23AP7, RRM2P3, RSU1, RUFY1, SCFD2,
SCGB1C1, SCGB1C2, SELP, SH3BGRL2, SH3BGRL3, SKAP2, SLA2, SLC10A3, SLFN14, SMIM3, SMIM5, SMOX, SNAP23, SPDYC, SPOCD1, SPX, STX11, STXBP2, TAGLN2, TAL1, TGFB1, THEM5, TLN1, TLR5, TMEM140,
TMEM40, TMEM91, TNFSF4, TRAPPC1, TRBV7-4, TRBV7-5, TREML1, TREML3P, TRIM40, TSPAN33, TUBA4A, TUBA8, TUBB1, UBL4A, UBXN11, UNC13D, VCL, VSIG2, WDR1, WHAMMP2, WIPF1, XK, XXBAC-BPG32J3.20, ZNF185, ZYX
